# Swyer Syndrome

Organism: Homo sapiens
Source: DisGeNET, curated associations
Class: Disease or Syndrome

Associated genes (7):
- SRY (sex determining region Y): score 0.40; CTD; 1 papers
- SOX9 (SRY-box transcription factor 9): score 0.31; ORPHANET; 1 papers
- DMRT1 (doublesex and mab-3 related transcription factor 1): score 0.30; ORPHANET; 1 papers
- NR5A1 (nuclear receptor subfamily 5 group A member 1): score 0.30; CTD; 3 papers
- MAP3K1 (mitogen-activated protein kinase kinase kinase 1): score 0.30; ORPHANET; 1 papers
- WT1 (WT1 transcription factor): score 0.30; ORPHANET; 1 papers
- CBX2 (chromobox 2): score 0.30; ORPHANET; 1 papers

UMLS: C2936694
